GO Biological Process Annotations 2023
Organism: Homo sapiens
Source: Harmonizome
curated annotations of genes with biological processes

indoleacetic acid metabolic process: IL4I1
mesenchymal cell development: FOXC1, HEY2, HEYL, NOTCH1, TBX20
  The process aimed at the progression of a mesenchymal cell over time, from initial commitment of the cell to its specific fate, to the fully functional differentiated cell. (Gene Ontology, GO_0014031)
response to superoxide: ADPRS, SOD1, SOD2
  Any process that results in a change in state or activity of a cell or an organism (in terms of movement, secretion, enzyme production, gene expression, etc.) as a result of a superoxide stimulus. Superoxide is the anion, oxygen-, formed by addition of one electron to dioxygen (O2) or any compound containing the superoxide anion. (Gene Ontology, GO_0000303)
negative regulation of myelination: EIF2AK3, JAM2, TMEM98, TNFRSF21
  Any process that stops, prevents, or reduces the frequency, rate or extent of the formation of a myelin sheath around nerve axons. (Gene Ontology, GO_0031642)
response to arachidonic acid: PPP5C
regulation of cellular response to X-ray: GATA3
  Any process that modulates the frequency, rate or extent of cellular response to X-ray. (Gene Ontology, GO_2000683)
negative regulation of arachidonic acid secretion: PLA2R1
  Any process that stops, prevents or reduces the frequency, rate or extent of arachidonic acid secretion. (Gene Ontology, GO_1900139)
ventricular cardiac myofibril assembly: MEF2A, PROX1
  The process whose specific outcome is the progression of the ventricular cardiac myofibril over time, from its formation to the mature structure. A cardiac myofibril is a myofibril specific to cardiac muscle cells. (Gene Ontology, GO_0055005)
regulation of glomerular mesangial cell proliferation: BMP4, BMP7, IL6R, PDGFA, PDGFB
  Any process that modulates the frequency, rate or extent of glomerular mesangial cell proliferation. (Gene Ontology, GO_0072124)
isoleucine catabolic process: ACADSB, ACAT1, HSD17B10
  The chemical reactions and pathways resulting in the breakdown of isoleucine, (2R*,3R*)-2-amino-3-methylpentanoic acid. (Gene Ontology, GO_0006550)
prenylcysteine catabolic process: PCYOX1
  The chemical reactions and pathways resulting in the breakdown of prenylcysteine, 3-methyl-2-buten-1-yl-cysteine, a derivative of the amino acid cysteine formed by the covalent addition of a prenyl residue. (Gene Ontology, GO_0030328)
sphingomyelin biosynthetic process: ABCA8, OSBP, SAMD8, SGMS1, SGMS2, VAPA
  The chemical reactions and pathways resulting in the formation of sphingomyelin, N-acyl-4-sphingenyl-1-O-phosphorylcholine. (Gene Ontology, GO_0006686)
negative regulation of male gonad development: WNT4
  Any process that stops, prevents, or reduces the frequency, rate or extent of male gonad development. (Gene Ontology, GO_2000019)
cellular response to arsenite(3-): SLC38A2
negative regulation of catecholamine metabolic process: ITGAM, ITGB2
  Any process that stops, prevents, or reduces the frequency, rate or extent of the chemical reactions and pathways involving catecholamine. (Gene Ontology, GO_0045914)
regulation of synaptic transmission, glycinergic: SLC6A9
endocardial cushion cell development: JAG1
  The process whose specific outcome is the progression of an endocardial cushion cell over time, from its formation to the mature state. (Gene Ontology, GO_0061444)
mitochondrial RNA modification: METTL8, TRIT1
  Any RNA modification that takes place in mitochondrion. (Gene Ontology, GO_1900864)
response to trichostatin A: MEF2C
  Any process that results in a change in state or activity of a cell or an organism (in terms of movement, secretion, enzyme production, gene expression, etc.) as a result of a trichostatin A stimulus. (Gene Ontology, GO_0035983)
skeletal muscle acetylcholine-gated channel clustering: DNAJA3, LRP4, MUSK
  The accumulation of acetylcholine-gated cation channels in a narrow, central region of muscle fibers, in apposition to nerve terminals. (Gene Ontology, GO_0071340)
negative regulation of synaptic transmission, GABAergic: STXBP1
  Any process that stops, prevents, or reduces the frequency, rate or extent of GABAergic synaptic transmission, the process of communication from a neuron to another neuron across a synapse using the neurotransmitter gamma-aminobutyric acid (GABA). (Gene Ontology, GO_0032229)
regulation of purine nucleotide metabolic process: ATP5IF1, LACC1, MACROH2A1, ME1, ME2
  Any process that modulates the frequency, rate or extent of purine nucleotide metabolic process. (Gene Ontology, GO_1900542)
positive regulation of osteoblast proliferation: BMP2, CCNA2, HPSE, LTF, SOX8, TMEM119
  Any process that activates or increases the rate or extent of osteoblast proliferation. (Gene Ontology, GO_0033690)
specification of mesonephric tubule identity: OXSR1
  The process in which the tubules of the mesonephros acquire their identity. (Gene Ontology, GO_0072167)
protein-DNA covalent cross-linking: HMCES
thymidine catabolic process: DPYD
  The chemical reactions and pathways resulting in the breakdown of thymidine, deoxyribosylthymine thymine 2-deoxyriboside, a deoxynucleoside very widely distributed but occurring almost entirely as phosphoric esters in deoxynucleotides and deoxyribonucleic acid, DNA. (Gene Ontology, GO_0006214)
regulation of T cell costimulation: CCR7, LILRB2, LILRB4
  Any process that modulates the frequency, rate or extent of T cell costimulation. (Gene Ontology, GO_2000523)
T-helper 1 cell differentiation: HMGB1, LEF1, SPN, STAT4, TBX21, TMEM98
  The process in which a relatively unspecialized T cell acquires the specialized features of a T-helper 1 (Th1) cell. A Th1 cell is a CD4-positive, alpha-beta T cell that has the phenotype T-bet-positive and produces interferon-gamma. (Gene Ontology, GO_0045063)
plus-end-directed vesicle transport along microtubule: FYCO1, KIF13A, KIF3A, KIF3B, KIFAP3
  The directed movement of a vesicle towards the plus end of a microtubule, mediated by motor proteins. This process begins with the attachment of a vesicle to a microtubule, and ends when the vesicle reaches its final destination. (Gene Ontology, GO_0072383)
regulation of acetylcholine uptake: SLC17A8
